Organism: Homo sapiens
Source: DSigDB
Evidence: approved drug, PubChem bioassay activity

Targets (258):
- AAK1: Kd 0.011 uM; Kd 0.13 uM
- ABL1: Kd 0.055 uM; Kd 0.074 uM; Kd 0.076 uM; Kd 0.12 uM
- ABL2: Kd 1.0 uM; Kd 1.2 uM
- AKT2: Kd 2.7 uM
- ALK: Kd 0.17 uM
- ANKK1: Kd 0.31 uM
- AURKA: Kd 1.7 uM; Kd 6.6 uM
- AURKB: Kd 0.38 uM
- AURKC: Kd 0.22 uM; Kd 0.31 uM
- AXL: Kd 0.009 uM
- BLK (BLK proto-oncogene, Src family tyrosine kinase): Kd 0.065 uM
- BMP2K: Kd 0.0055 uM; Kd 0.038 uM
- BMPR1B: Kd 2.4 uM
- BMPR2: Kd 0.57 uM
- BRSK1 (BR serine/threonine kinase 1): Kd 3.5 uM
- BRSK2: Kd 1.1 uM
- BTK: Kd 2.1 uM
- CAMK1: Kd 0.97 uM; Kd 2.0 uM
- CAMK1D (calcium/calmodulin dependent protein kinase ID): Kd 0.51 uM; Kd 1.1 uM
- CAMK1G (calcium/calmodulin dependent protein kinase IG): Kd 0.44 uM; Kd 0.99 uM
- CAMK2A: Kd 0.08 uM; Kd 0.37 uM
- CAMK2B: Kd 1.4 uM; Kd 3.2 uM
- CAMK2D: Kd 0.42 uM; Kd 1.1 uM
- CAMK2G: Kd 0.69 uM; Kd 0.76 uM
- CAMK4: Kd 0.89 uM
- CAMKK1: Kd 0.42 uM; Kd 0.9 uM
- CAMKK2: Kd 1.5 uM; Kd 5.8 uM
- CDK14: Kd 0.27 uM
- CDK16 (cyclin dependent kinase 16): Kd 0.13 uM; Kd 0.15 uM
- CDK17: Kd 1.2 uM
- CDK18: Kd 1.7 uM
- CDK4: Kd 2.0 uM; Kd 6.2 uM
- CDK5: Kd 6.9 uM
- CDK7: Kd 0.33 uM
- CDKL2: Kd 1.1 uM
- CHEK1: Kd 0.3 uM
- CHEK2: Kd 0.01 uM
- CHUK: Kd 0.52 uM
- CILK1 (ciliogenesis associated kinase 1): Kd 0.47 uM
- CIT: Kd 3.9 uM
- CLK1 (CDC like kinase 1): Kd 0.022 uM; Kd 0.1 uM
- CLK2: Kd 0.02 uM; Kd 0.19 uM
- CLK4: Kd 0.029 uM; Kd 0.08 uM
- CSF1R: Kd 0.002 uM; Kd 0.0025 uM; IC50 0.155 uM
- CSNK1A1: Kd 0.099 uM
- CSNK1A1L: Kd 0.55 uM
- CSNK1D: Kd 0.015 uM
- CSNK1E: Kd 0.013 uM
- CSNK1G1: Kd 0.93 uM
- CSNK1G2: Kd 0.11 uM
- CSNK1G3: Kd 0.24 uM
- CSNK2A1: Kd 0.081 uM; Kd 0.9 uM
- CSNK2A2: Kd 0.16 uM; Kd 0.37 uM
- DAPK1: Kd 0.12 uM
- DAPK2: Kd 0.15 uM; Kd 0.47 uM
- DAPK3 (death associated protein kinase 3): Kd 0.022 uM; Kd 0.1 uM; Kd 0.3 uM
- DCLK1: Kd 0.37 uM
- DCLK2: Kd 2.7 uM
- DCLK3: Kd 0.11 uM
- DDR1: Kd 2.0 uM
- DDR2: Kd 2.9 uM
- DSTYK: Kd 1.3 uM
- DYRK1A: Kd 0.2 uM
- DYRK1B: Kd 2.3 uM
- DYRK2: Kd 0.68 uM
- EGFR: Kd 0.86 uM; Kd 2.4 uM; Kd 6.8 uM
- EIF2AK2: Kd 0.67 uM
- EIF2AK4: Kd 0.18 uM
- EPHA3: Kd 2.1 uM
- EPHA5: Kd 1.2 uM; Kd 5.9 uM
- EPHA6: Kd 0.96 uM; Kd 2.0 uM
- EPHA7 (EPH receptor A7): Kd 0.71 uM; Kd 2.4 uM
- EPHB1: Kd 0.48 uM; Kd 0.96 uM
- EPHB4: Kd 2.2 uM; Kd 3.1 uM
- EPHB6: Kd 1.0 uM
- ERN1: Kd 0.6 uM
- FER: Kd 1.1 uM; Kd 1.4 uM
- FES: Kd 0.96 uM
- FGFR1: Kd 0.52 uM; Kd 1.8 uM
- FGFR2 (fibroblast growth factor receptor 2): Kd 0.53 uM; Kd 0.57 uM
- FGFR3: Kd 0.29 uM; Kd 0.3 uM; Kd 1.4 uM
- FGFR4: Kd 2.1 uM
- FGR: Kd 0.27 uM; Kd 0.29 uM
- FLT1: Kd 0.0018 uM
- FLT3: Kd 0.00022 uM; Kd 0.00041 uM; Kd 0.00047 uM; Kd 0.0008 uM
- FLT4 (fms related receptor tyrosine kinase 4): Kd 0.035 uM; Kd 0.05 uM
- FRK: Kd 0.53 uM
- FYN (FYN proto-oncogene, Src family tyrosine kinase): Kd 0.52 uM; Kd 3.9 uM
- GAK: Kd 0.02 uM; Kd 0.12 uM
- GRK1 (G protein-coupled receptor kinase 1): Kd 0.29 uM
- GRK4: Kd 0.14 uM
- GRK7: Kd 0.18 uM
- HCK: Kd 0.88 uM; Kd 3.3 uM
- HIPK1: Kd 0.055 uM
- HIPK2: Kd 0.031 uM
- HIPK3: Kd 0.041 uM
- HIPK4: Kd 0.16 uM
- HUNK (hormonally up-regulated Neu-associated kinase): Kd 0.5 uM
- IGF1R: Kd 2.6 uM
- IKBKE: Kd 0.62 uM
- INSR: Kd 0.18 uM; Kd 0.5 uM
- INSRR: Kd 0.43 uM
- IRAK1: Kd 0.014 uM
- IRAK3: Kd 0.94 uM
- IRAK4: Kd 0.066 uM
- ITK: Kd 0.013 uM
- JAK1: Kd 0.0092 uM; Kd 0.049 uM; Kd 6.0 uM
- JAK2: Kd 0.41 uM; Kd 0.94 uM
- JAK3 (Janus kinase 3): Kd 1.2 uM
- KDR: Kd 0.00023 uM; Kd 0.0015 uM; Ki 0.0029 uM; IC50 0.004 uM
- KIT: Kd 0.00021 uM; Kd 0.00028 uM; Kd 0.00037 uM; Kd 0.00041 uM
- LATS1: Kd 0.63 uM
- LATS2: Kd 0.46 uM
- LCK: Kd 0.23 uM; Kd 1.2 uM
- LRRK2: IC50 0.015 uM; IC50 0.028 uM; Kd 0.076 uM; Kd 0.11 uM
- LTK: Kd 1.8 uM
- LYN: Kd 0.27 uM; Kd 0.54 uM
- MAP2K1 (mitogen-activated protein kinase kinase 1): Kd 0.13 uM
- MAP2K2: Kd 0.11 uM
- MAP2K3: Kd 1.7 uM
- MAP2K4: Kd 0.7 uM
- MAP2K5: Kd 0.046 uM
- MAP2K6: Kd 5.2 uM
- MAP3K11: Kd 1.3 uM
- MAP3K12: Kd 0.1 uM
- MAP3K13 (mitogen-activated protein kinase kinase kinase 13): Kd 0.095 uM
- MAP3K15: Kd 1.3 uM
- MAP3K19: Kd 0.017 uM
- MAP3K2: Kd 0.057 uM
- MAP3K3: Kd 0.22 uM
- MAP3K4: Kd 3.3 uM; Kd 4.8 uM
- MAP3K5
- MAP3K7 (mitogen-activated protein kinase kinase kinase 7): Kd 0.093 uM
- MAP3K9: Kd 3.4 uM
- MAP4K1: Kd 0.016 uM
- MAP4K2: Kd 0.033 uM
- MAP4K3: Kd 0.18 uM
- MAP4K4: Kd 0.14 uM
- MAP4K5: Kd 0.041 uM; Kd 0.077 uM
- MAPK10: Kd 4.3 uM
- MAPK7: Kd 9.9 uM
- MAPK9: Kd 2.4 uM
- MARK1: Kd 1.2 uM
- MARK2: Kd 0.31 uM; Kd 0.32 uM
- MARK3: Kd 0.41 uM
- MARK4: Kd 3.6 uM
- MAST1 (microtubule associated serine/threonine kinase 1): Kd 0.2 uM
- MATK: Kd 7.7 uM
- MELK: Kd 0.35 uM
- MERTK: Kd 0.026 uM
- MET: Kd 1.2 uM; IC50 2.0 uM; Kd 4.7 uM; Kd 7.2 uM
- MINK1: Kd 0.029 uM
- MKNK1: Kd 3.9 uM
- MKNK2: Kd 5.7 uM
- MUSK: Kd 0.49 uM
- MYLK: Kd 0.28 uM
- MYLK2 (myosin light chain kinase 2): Kd 0.049 uM; Kd 0.057 uM
- MYLK3: Kd 0.023 uM
- MYLK4: Kd 0.015 uM
- MYO3A: Kd 3.1 uM
- MYO3B: Kd 4.5 uM
- NEK2: Kd 0.5 uM; Kd 1.4 uM
- NEK7: Kd 4.1 uM
- NIM1K: Kd 0.85 uM
- NOS3
- NTRK1: Kd 0.1 uM; Kd 0.22 uM
- NTRK2: Kd 0.59 uM
- NTRK3 (neurotrophic receptor tyrosine kinase 3): Kd 5.1 uM
- NUAK1: Kd 0.048 uM
- NUAK2: Kd 0.15 uM
- OXSR1: Kd 0.53 uM
- PAK3: Kd 0.016 uM
- PAK4: Kd 2.3 uM
- PAK5: Kd 0.64 uM
- PAK6: Kd 2.4 uM
- PDGFRA: Kd 0.00079 uM
- PDGFRB: Kd 7.5e-05 uM; Kd 0.00021 uM; IC50 0.002 uM; IC50 0.009 uM
- PDPK1: Kd 3.5 uM
- PHKG1: Kd 0.0055 uM; Kd 0.07 uM
- PHKG2: Kd 0.0059 uM; Kd 0.039 uM
- PIM2 (Pim-2 proto-oncogene, serine/threonine kinase): Kd 5.0 uM
- PIM3: Kd 2.4 uM
- PIP4K2B: Kd 0.039 uM
- PIP5K1A: Kd 5.4 uM
- PKN1: Kd 0.71 uM
- PKN2: Kd 1.3 uM
- PLK2: Kd 4.7 uM
- PLK4 (polo like kinase 4): Kd 0.19 uM; Kd 0.38 uM
- PRKAA1: Kd 0.019 uM; Kd 0.052 uM
- PRKAA2: Kd 0.089 uM
- PRKCA (protein kinase C alpha): Kd 6.0 uM
- PRKCQ: Kd 4.3 uM
- PRKD1: Kd 0.31 uM
- PRKD2: Kd 0.38 uM
- PRKD3: Kd 0.28 uM
- PRP4K: Kd 0.39 uM
- PTK2: Kd 0.44 uM; Kd 0.61 uM
- PTK2B: Kd 0.082 uM
- PTK6: Kd 4.6 uM
- RET: Kd 0.0058 uM; Kd 0.0087 uM; Kd 0.012 uM; Kd 0.013 uM
- RIOK1: Kd 0.035 uM
- RIOK2: Kd 0.049 uM
- RIOK3: Kd 3.8 uM
- RIPK1: Kd 0.37 uM
- RIPK4: Kd 2.1 uM
- ROCK1: Kd 0.46 uM
- ROCK2: Kd 0.14 uM
- RPS6KA1: Kd 0.14 uM; Kd 5.0 uM
- RPS6KA2: Kd 0.017 uM; Kd 0.058 uM; Kd 8.4 uM
- RPS6KA3: Kd 0.055 uM; Kd 0.58 uM
- RPS6KA4: Kd 0.096 uM; Kd 2.0 uM
- RPS6KA5: Kd 0.028 uM; Kd 0.25 uM; Kd 1.7 uM
- RPS6KA6: Kd 2.4 uM
- RPS6KB1 (ribosomal protein S6 kinase B1): Kd 0.048 uM
- SBK1: Kd 0.2 uM
- SBK3: Kd 1.9 uM
- SGK3: Kd 0.22 uM
- SIK1: Kd 3.2 uM
- SIK2: Kd 0.58 uM
- SLK: Kd 0.056 uM; Kd 0.081 uM
- SNRK: Kd 0.64 uM
- SRC: Kd 2.1 uM; Kd 3.1 uM
- SRPK1 (SRSF protein kinase 1): Kd 0.25 uM
- SRPK2: Kd 0.19 uM
- SRPK3: Kd 0.059 uM
- STK10 (serine/threonine kinase 10): Kd 0.019 uM; Kd 0.64 uM
- STK11: Kd 0.038 uM
- STK16: Kd 0.25 uM; Kd 0.36 uM
- STK17A (serine/threonine kinase 17a): Kd 0.001 uM; Kd 0.021 uM
- STK17B (serine/threonine kinase 17b): Kd 0.11 uM; Kd 0.22 uM
- STK24 (serine/threonine kinase 24): Kd 0.063 uM
- STK25: Kd 0.29 uM
- STK26 (serine/threonine kinase 26): Kd 0.34 uM
- STK3 (serine/threonine kinase 3): Kd 0.056 uM
- STK33: Kd 0.017 uM
- STK35: Kd 1.3 uM
- STK38: Kd 0.41 uM
- STK38L (serine/threonine kinase 38 like): Kd 0.97 uM; Kd 1.5 uM
- STK39: Kd 0.14 uM
- STK4: Kd 0.019 uM; Kd 0.1 uM
- TAOK1 (TAO kinase 1): Kd 0.89 uM
- TAOK3: Kd 0.21 uM
- TBK1: Kd 0.12 uM
- TIE1: Kd 3.9 uM
- TLK1: Kd 0.74 uM
- TLK2: Kd 0.33 uM
- TNIK (TRAF2 and NCK interacting kinase): Kd 0.025 uM
- TNK1: Kd 0.68 uM
- TNK2: Kd 2.2 uM; Kd 8.9 uM
- TSSK1B: Kd 6.3 uM
- TTK: Kd 0.063 uM; Kd 0.23 uM
- TYK2: Kd 0.36 uM; Kd 1.6 uM
- TYRO3: Kd 0.049 uM
- ULK1: Kd 0.023 uM
- ULK2: Kd 0.013 uM
- ULK3 (unc-51 like kinase 3): Kd 0.042 uM
- WEE1: Kd 1.1 uM
- YES1: Potency 0.0487 uM; Kd 0.12 uM; Kd 0.24 uM

Compound: Sunitinib
